Organism: Danio rerio
Source: ZFIN single-gene phenotypes, by affected structure or process
Aspect: biological process

Genes whose perturbation gives this phenotype (2):
- sox10 (SRY-box transcription factor 10): (disrupted) sox10<m241/m241>; vu17Tg (AB) ZDB-PUB-080124-9; (arrested) sox10<baz1/baz1> ZDB-PUB-061031-12; (disrupted) sox10<m241/m241>; vu234Tg (AB) ZDB-PUB-080124-9; 1 more
- nkx2.2a (NK2 homeobox 2a): (disrupted) vu17Tg; vu234Tg + MO4-nkx2.2a (AB) ZDB-PUB-080124-9

Further genes annotated to more specific terms (8):
adgrg6, bace1, ndrg4, nrg1, pard3ab, sec63, slc25a17, tuba8l3

Phenotype: Schwann cell development
The process aimed at the progression of a Schwann cell over time, from initial commitment of the cell to a specific fate, to the fully functional differentiated cell. Schwann cells are found in the peripheral nervous system, where they insulate neurons and axons, and regulate the environment in which neurons function.
Identifier: GO:0014044
Parent terms: is a glial cell development; part of Schwann cell differentiation
Child terms with annotated genes: myelination in peripheral nervous system (8)
